# Mucopolysaccharidosis

Organism: Homo sapiens
Source: Harmonizome dataset DISEASES Text-mining Gene-Disease Association Evidence Scores 2025
Set type: disease
Association: gene-disease associations from automated text-mining of biomedical literature
Measurement: association by text-mining

A lysosomal storage disease that involves he accumulation of glycosaminoglycans in the tissues and their excretion in the urine. (Human Disease Ontology, DOID_12798)

Genes (477):
IDUA, IDS, GALNS, SGSH, NAGLU, ARSB, HGSNAT, GUSB, SUMF1, GNS, GLB1, GLA, ARSA, NPC1, GALC, GNPTAB, HYAL1, VPS33A, NEU1, CLN3, CTSA, TPP1, LAMP1, ARSG, SMPD1,
MGAM, TFEB, SI, FUCA1, GNPTG, MAN2B1, ARSK, NPC2, SPAM1, F9, PPT1, LAMP2, CLN6, TFRC, PSAP, MCOLN1, IGF2R, HYAL2, GM2A, CLN5, ESCO1, ESCO2, OGA, LIPA, EXTL2,
MFSD8, CTSD, CD34, OTC, DNAJC5, SNCA, SLC17A5, FUCA2, DYM, CTSS, ALB, MANBA, CLN8, CHIT1, MAN2C1, VPS16, INSR, PSMA7, EXTL3, CTNS, DMD, SMN2, PPP1R12C, CTSB, AFF2,
SMN1, HTT, GFAP, RPE65, CFTR, SERPINA1, UGCG, SERPIND1, CTSK, ASAH1, ADA, PAH, GAA, IGF2, VPS18, TLR4, KERA, SNRPA, ASPA, CD68, DDC, CEP290, EEF1A1, NAGPA, MECP2,
ELN, CRTAP, KCTD7, EEF1A2, FGF2, RBFOX3, EXT1, ATP13A2, CCL3, OPRM1, XYLT1, ACTB, ACAN, TNF, FMR1, APP, INS, HBB, NAGA, ALPL, COL2A1, AIF1, APOE, CLCN7, M6PR,
GAPDH, VPS8, MTOR, SERPINA7, SQSTM1, IL1B, PGK2, HYAL4, UPF1, USH2A, KIAA0319L, DCN, CCR5, ADAR, FAH, PTPRC, LUM, ACADVL, CTSF, VPS11, HS2ST1, IL6, XYLT2, NAGS, STS,
PGK1, TGFB1, GDNF, CD4, ETFA, SCARB2, UPF3A, IGF1, P3H1, DNAH8, AGA, EXTL1, KRT12, FGF13, BACE1, CD19, APOB, HAS2, ITGAM, F8, TFE3, CAPN8, UPF2, CHST11, WIPI1,
ARSF, SMG1, FGF7, EXT2, CD8A, C4A, FGF8, BDNF, CKM, ARSI, HSPG2, FCGRT, HADHA, NEU3, FGF4, RAB5A, NES, FGFR3, CKB, NGF, CKMT2, CKMT1B, FGF3, EGF, DSE,
TH, BCL11A, COL1A2, ARSH, FGF20, BECN1, FGF22, FGF16, FGF10, NEU4, SMG5, FGF5, MTM1, FBN1, GSPT2, ACADM, CSF3, FGF6, B3GAT3, VAMP2, FGF17, PXDNL, PXDN, FGF18, TCIRG1,
SOD1, SYN1, ETF1, FGF9, CD44, GRN, SORT1, GCDH, SMAD9, MAP1LC3B, GPNMB, GAMT, HPD, COL9A1, CCN6, TP53, NDST1, BGN, TNFAIP6, VPS39, HGF, ULK1, PSAPL1, TARDBP, TTR,
THY1, TMEM175, GOLGA2, IFNG, SULF1, FN1, ATG7, CTSL, IL2RG, MELTF, IL1A, MAPT, NPPC, CNGB3, SUMF2, GBA2, CIDEB, TGFBRAP1, APRT, MBP, COL1A1, MMP12, SMG8, TPCN2, LPL,
SHH, OAT, RPGR, LDLR, IL2, SOX2, PAX6, SMG9, ARSL, RRAGC, CHST15, ARSJ, AKT1, CDC50A, ATG5, SLC66A1, CTSZ, UPF3B, ADSL, SNAP29, KLF4, ABCD1, IL10, BORCS6, OLIG2,
WDR45, CHM, PCSK9, GABBR1, HPSE, CALB1, VPS35, EPO, GATM, GJB2, CHST6, CXCL12, SYT7, BTD, STXBP1, CHMP2B, GPT, LRP2, MAP2, SOX9, KRT3, TMEM192, EIF2B3, HMGCL, GPC1,
SLC6A8, STX17, GLCE, SULF2, PRKN, PSEN1, CCL2, B4GALT7, VAMP8, NF1, GAN, MMP9, RAB33B, KITLG, FMOD, BMP4, CTNNB1, CPT2, TMEM106B, MYBPC3, CDKL5, SLC26A2, GBE1, CLU, FXN,
GABARAP, PLEKHM1, GALK1, PACS1, MYD88, SNX14, HSPA4, NEU2, GPC2, MYC, SMG6, CEMIP, TFEC, NANS, ATG12, HSPA8, COL7A1, OMD, CD52, SPP1, DLG4, SMG7, TNFSF11, CHST3, PPIB,
SLC22A5, SLC2A1, IL3, BGLAP, RAB4A, BORCS8, PIKFYVE, PRNP, TRPV4, CDH23, ADGRL2, EGFR, CNTF, MYO7A, AMBP, GPC5, ACP5, TMEM50A, ENGASE, IHH, SYP, ANTXR2, UGT8, CHSY1, PMM2,
PEX6, PIEZO1, NEFL, LRP1, A4GALT, CSF2, COL5A1, CASP3, GALT, VAMP7, POU5F1, ITGB2, BLOC1S1, CD40LG, AGRN, CCL4, NT5E, OSTM1, CNGA3, CANX, MMACHC, SHOX, RHO, FRA10AC1, MMUT,
PLP1, VCAN, SIMC1, KIT, GAL, ABCA4, SERPINF1, MYH14, SLC25A20, GSPT1, RAB11A, CXCL8, GABARAPL2, SLC38A9, EDEM3, ARL5B, TREH, GABARAPL1, MMP2, NAPB, CD33, ATP7B, FUS, MAP1A, OGN,
SLC7A14, EDEM2, SLC7A7, NANOG, PRKAG2, ERP29, UGT1A1, CYBB, SP7, PTPN11, ARL6IP6, UGT1A8, FOXG1, TYR, UVRAG, UGT1A10, CSGALNACT1, UGT1A7, PDZD7, TMEM38B, GRIA2, ENG, LMO2, GLB1L3, CSPG4,
PTH, CEMIP2
